Organism: Homo sapiens
Source: Enrichr library DisGeNET
Set type: genes associated with a disease
Resource: https://www.disgenet.org

Genes (18):
- AGT (angiotensinogen)
- ANGPT2 (angiopoietin 2)
- APOE (apolipoprotein E)
- ATP7A (ATPase copper transporting alpha)
- CCN2 (cellular communication network factor 2)
- CSF3 (colony stimulating factor 3)
- CXCL1 (C-X-C motif chemokine ligand 1)
- CXCR2 (C-X-C motif chemokine receptor 2)
- FBN1 (fibrillin 1)
- FOXE3 (forkhead box E3)
- KLF15 (KLF transcription factor 15)
- MIR29B1 (microRNA 29b-1)
- MIR29B2 (microRNA 29b-2)
- MMP2 (matrix metallopeptidase 2)
- MMP9 (matrix metallopeptidase 9)
- STAT1 (signal transducer and activator of transcription 1)
- VKORC1 (vitamin K epoxide reductase complex subunit 1)
- VPS51 (VPS51 subunit of GARP complex)

Gene set: Aortic Rupture
